Optic nerve hypoplasia
Homo sapiens, Human Phenotype Ontology gene annotations

Underdevelopment of the optic nerve.

Identifier: HP:0000609
Synonyms: Hypoplastic optic nerves; Underdeveloped optic nerves
Parent terms: is a Aplasia/Hypoplasia involving the central nervous system; is a Aplasia/Hypoplasia of the optic nerve
Child terms with annotated genes: Septo-optic dysplasia (24)

Genes with this phenotype in their diseases (117):
- AASS (aminoadipate-semialdehyde synthase): hyperlysinemia (OMIM:238700, 1/2)
- ALDH1A2 (aldehyde dehydrogenase 1 family member A2): diaphragmatic hernia 4, with cardiovascular defects (OMIM:620025, 1/3)
- ALDH1A3 (aldehyde dehydrogenase 1 family member A3): isolated microphthalmia 8 (OMIM:615113, 3/6)
- ANKRD11 (ankyrin repeat domain 11): 16q24.3 microdeletion syndrome (ORPHA:261250, frequent)
- ARMC9 (armadillo repeat containing 9): Joubert syndrome 30 (OMIM:617622, 1/11)
- ARNT2 (aryl hydrocarbon receptor nuclear translocator 2): Septo-optic dysplasia spectrum (ORPHA:3157, very frequent)
- ARSL (arylsulfatase L): Brachytelephalangic chondrodysplasia punctata (ORPHA:79345, very rare)
- ASNS (asparagine synthetase (glutamine-hydrolyzing)): congenital microcephaly - severe encephalopathy - progressive cerebral atrophy syndrome (OMIM:615574, 1/1)
- ATAD3A (ATPase family AAA domain containing 3A): Ocular anomalies-axonal neuropathy-developmental delay syndrome (ORPHA:496790, occasional)
- B3GALNT2 (beta-1,3-N-acetylgalactosaminyltransferase 2): muscular dystrophy-dystroglycanopathy (congenital with brain and eye anomalies), type a, 11 (OMIM:615181, 2/7)
- BCL11A (BCL11 transcription factor A): 2p15p16.1 microdeletion syndrome (ORPHA:261349, very frequent)
- CACNA1C (calcium voltage-gated channel subunit alpha1 C): neurodevelopmental disorder with hypotonia, language delay, and skeletal defects with or without seizures (OMIM:620029, 1/1)
- CASK (calcium/calmodulin dependent serine protein kinase): syndromic X-linked intellectual disability Najm type (OMIM:300749, 1/6); X-linked intellectual disability, Najm type (ORPHA:163937, occasional)
- CCT3 (chaperonin containing TCP1 subunit 3): neurodevelopmental disorder with speech or visual impairment and brain hypomyelination (OMIM:621034, 1/3)
- CENPF (centromere protein F): Stromme syndrome (OMIM:243605)
- CEP85L (centrosomal protein 85L): Posterior-predominant lissencephaly-broad flat pons and medulla-midline crossing defects syndrome (ORPHA:572013, occasional)
- CHASERR (CHD2 adjacent suppressive regulatory RNA): neurodevelopmental disorder with dysmorphic facies, absent speech and ambulation, and brain abnormalities (OMIM:621012, 1/1)
- COL25A1 (collagen type XXV alpha 1 chain): Congenital fibrosis of extraocular muscles (ORPHA:45358, occasional)
- CRPPA (CDP-L-ribitol pyrophosphorylase A): muscular dystrophy-dystroglycanopathy (congenital with brain and eye anomalies), type A, 7 (OMIM:614643, 2/6)
- DDHD2 (DDHD domain containing 2): hereditary spastic paraplegia 54 (OMIM:615033, 3/5)
- DNMT3A (DNA methyltransferase 3 alpha): Tatton-Brown-Rahman overgrowth syndrome (OMIM:615879)
- DOT1L (DOT1 like histone lysine methyltransferase): Nil-Deshwar neurodevelopmental syndrome (OMIM:621265, 1/9)
- EEFSEC (eukaryotic elongation factor, selenocysteine-tRNA specific): neurodevelopmental disorder with progressive spasticity and brain abnormalities (OMIM:621102, 1/7)
- EIF4A2 (eukaryotic translation initiation factor 4A2): neurodevelopmental disorder with hypotonia and speech delay, with or without seizures (OMIM:620455, 1/1)
- EPG5 (ectopic P-granules 5 autophagy tethering factor): neurodevelopmental disorder with parkinsonism or other movement abnormalities (OMIM:621506, 11/12)
- ERF (ETS2 repressor factor): craniosynostosis 4 (OMIM:600775, 1/2)
- FANCI (FA complementation group I): Fanconi anemia complementation group I (OMIM:609053, 1/2)
- FDFT1 (farnesyl-diphosphate farnesyltransferase 1): squalene synthase deficiency (OMIM:618156, 2/3)
- FDXR (ferredoxin reductase): multiple mitochondrial dysfunctions syndrome 9B (OMIM:620887, 2/2)
- FGFR1 (fibroblast growth factor receptor 1): Septo-optic dysplasia spectrum (ORPHA:3157, very frequent)
- FKRP (fukutin related protein): muscular dystrophy-dystroglycanopathy (congenital with brain and eye anomalies), type A1 (OMIM:236670); Congenital muscular dystrophy with cerebellar involvement (ORPHA:370959, occasional)
- FKTN (fukutin): muscular dystrophy-dystroglycanopathy (congenital with brain and eye anomalies), type A1 (OMIM:236670)
- FOXA2 (forkhead box A2): Combined pituitary hormone deficiencies, genetic forms (ORPHA:95494, very rare)
- FOXC1 (forkhead box C1): Isolated aniridia (ORPHA:250923, occasional)
- GABBR1 (gamma-aminobutyric acid type B receptor subunit 1): neurodevelopmental disorder with language delay and variable cognitive abnormalities (OMIM:620502, 1/4)
- GATAD2B (GATA zinc finger domain containing 2B): Severe intellectual disability-poor language-strabismus-grimacing face-long fingers syndrome (ORPHA:363686, occasional)
- GLI2 (GLI family zinc finger 2): holoprosencephaly 9 (OMIM:610829, 1/11); Combined pituitary hormone deficiencies, genetic forms (ORPHA:95494, very rare)
- GLYCTK (glycerate kinase): D-glyceric aciduria (OMIM:220120, 1/3)
- GMPPB (GDP-mannose pyrophosphorylase B): Congenital muscular dystrophy with cerebellar involvement (ORPHA:370959, occasional)
- GNPAT (glyceronephosphate O-acyltransferase): rhizomelic chondrodysplasia punctata type 2 (OMIM:222765, 1/1)
- GRIA4 (glutamate ionotropic receptor AMPA type subunit 4): neurodevelopmental disorder with or without seizures and gait abnormalities (OMIM:617864, 1/5)
- HESX1 (HESX homeobox 1): septooptic dysplasia (OMIM:182230); Hypothyroidism due to deficient transcription factors involved in pituitary development or function (ORPHA:226307, occasional); Combined pituitary hormone deficiencies, genetic forms (ORPHA:95494, very rare); 1 more
- HMBS (hydroxymethylbilane synthase): ENCEPHALOPATHY, PORPHYRIA-RELATED (OMIM:620704, 1/1)
- HNRNPK (heterogeneous nuclear ribonucleoprotein K): Neurodevelopmental disorder-craniofacial dysmorphism-cardiac defect-skeletal anomalies syndrome due to a point mutation (ORPHA:453504, occasional); Neurodevelopmental disorder-craniofacial dysmorphism-cardiac defect-skeletal anomalies syndrome due to 9q21.3 microdeletion (ORPHA:352665, occasional)
- IFT74 (intraflagellar transport 74): Joubert syndrome 40 (OMIM:619582, 2/4)
- INPP4A (inositol polyphosphate-4-phosphatase type I A): neurodevelopmental disorder with growth impairment, quadriparesis, and poor or absent speech (OMIM:621354, 1/6)
- KCNK4 (potassium two pore domain channel subfamily K member 4): facial dysmorphism, hypertrichosis, epilepsy, intellectual/developmental delay, and gingival overgrowth syndrome (OMIM:618381, 2/3)
- KDM6A (lysine demethylase 6A): Kabuki syndrome (ORPHA:2322, very rare)
- KIF14 (kinesin family member 14): microcephaly 20, primary, autosomal recessive (OMIM:617914, 2/6)
- KIF21A (kinesin family member 21A): Congenital fibrosis of extraocular muscles (ORPHA:45358, occasional)
- KMT2D (lysine methyltransferase 2D): Kabuki syndrome (ORPHA:2322, very rare)
- KNSTRN (kinetochore localized astrin (SPAG5) binding protein): Combined immunodeficiency with facio-oculo-skeletal anomalies (ORPHA:221139, frequent)
- LAMB2 (laminin subunit beta 2): LAMB2-related infantile-onset nephrotic syndrome (OMIM:614199, 1/9)
- LARGE1 (LARGE xylosyl- and glucuronyltransferase 1): muscular dystrophy-dystroglycanopathy (congenital with brain and eye anomalies), type A1 (OMIM:236670)
- LHX3 (LIM homeobox 3): Hypothyroidism due to deficient transcription factors involved in pituitary development or function (ORPHA:226307, occasional)
- LHX4 (LIM homeobox 4): Hypothyroidism due to deficient transcription factors involved in pituitary development or function (ORPHA:226307, occasional); Combined pituitary hormone deficiencies, genetic forms (ORPHA:95494, very rare)
- MAB21L1 (mab-21 like 1): Cerebello-oculo-facio-genital syndrome (ORPHA:495875, occasional)
- MACF1 (microtubule actin crosslinking factor 1): Posterior-predominant lissencephaly-broad flat pons and medulla-midline crossing defects syndrome (ORPHA:572013, occasional)
- MAP2K2 (mitogen-activated protein kinase kinase 2): cardiofaciocutaneous syndrome 4 (OMIM:615280, 1/1)
- MBTPS2 (membrane bound transcription factor peptidase, site 2): BRESEK syndrome (ORPHA:85284, very frequent)
- MED12 (mediator complex subunit 12): FG syndrome type 1 (ORPHA:93932, frequent)
- MED16 (mediator complex subunit 16): Guillouet-Gordon syndrome (OMIM:621220, 1/21)
- MEF2C (myocyte enhancer factor 2C): 5q14.3 microdeletion syndrome (ORPHA:228384, occasional)
- NDE1 (nudE neurodevelopment protein 1): Hydranencephaly (ORPHA:2177, occasional)
- NEFL (neurofilament light chain): Charcot-Marie-Tooth disease type 1F (ORPHA:101085, occasional)
- NFIX (nuclear factor I X): Marshall-Smith syndrome (OMIM:602535, 5/16)
- NR2F1 (nuclear receptor subfamily 2 group F member 1): Optic atrophy-intellectual disability syndrome (ORPHA:401777, occasional)
- OTUD5 (OTU deubiquitinase 5): multiple congenital anomalies-neurodevelopmental syndrome, X-linked (OMIM:301056, 1/10)
- OTX2 (orthodenticle homeobox 2): syndromic microphthalmia type 5 (OMIM:610125, 1/1); Combined pituitary hormone deficiencies, genetic forms (ORPHA:95494, very rare); Septo-optic dysplasia spectrum (ORPHA:3157, very frequent)
- PAX6 (paired box 6): bilateral optic nerve hypoplasia (OMIM:165550, 4/8); Isolated aniridia (ORPHA:250923, occasional); aniridia 1 (OMIM:106210)
- PHOX2A (paired like homeobox 2A): Congenital fibrosis of extraocular muscles (ORPHA:45358, occasional)
- PIK3CD (phosphatidylinositol-4,5-bisphosphate 3-kinase catalytic subunit delta): Combined immunodeficiency with facio-oculo-skeletal anomalies (ORPHA:221139, frequent)
- POGZ (pogo transposable element derived with ZNF domain): intellectual disability-microcephaly-strabismus-behavioral abnormalities syndrome (OMIM:616364, 3/10)
- POMGNT1 (protein O-linked mannose N-acetylglucosaminyltransferase 1 (beta 1,2-)): Congenital muscular dystrophy with cerebellar involvement (ORPHA:370959, occasional)
- POMK (protein O-mannose kinase): Congenital muscular dystrophy with cerebellar involvement (ORPHA:370959, occasional)
- POMT1 (protein O-mannosyltransferase 1): muscular dystrophy-dystroglycanopathy (congenital with brain and eye anomalies), type A1 (OMIM:236670); Congenital muscular dystrophy with cerebellar involvement (ORPHA:370959, occasional)
- POMT2 (protein O-mannosyltransferase 2): muscular dystrophy-dystroglycanopathy (congenital with brain and eye anomalies), type A1 (OMIM:236670); Congenital muscular dystrophy with cerebellar involvement (ORPHA:370959, occasional)
- POU1F1 (POU class 1 homeobox 1): Hypothyroidism due to deficient transcription factors involved in pituitary development or function (ORPHA:226307, occasional); Combined pituitary hormone deficiencies, genetic forms (ORPHA:95494, very rare)
- PPP1CB (protein phosphatase 1 catalytic subunit beta): Noonan syndrome-like disorder with loose anagen hair 2 (OMIM:617506, 1/4)
- PPP2R1A (protein phosphatase 2 scaffold subunit Aalpha): Houge-Janssens syndrome type 2 (ORPHA:457284, occasional)
- PROKR2 (prokineticin receptor 2): Septo-optic dysplasia spectrum (ORPHA:3157, very frequent)
- PROP1 (PROP paired-like homeobox 1): Hypothyroidism due to deficient transcription factors involved in pituitary development or function (ORPHA:226307, occasional); Combined pituitary hormone deficiencies, genetic forms (ORPHA:95494, very rare)
- PTF1A (pancreas associated transcription factor 1a): permanent neonatal diabetes mellitus-pancreatic and cerebellar agenesis syndrome (OMIM:609069, 1/1); Permanent neonatal diabetes mellitus-pancreatic and cerebellar agenesis syndrome (ORPHA:65288, very frequent)
- PTPN23 (protein tyrosine phosphatase non-receptor type 23): neurodevelopmental disorder and structural brain anomalies with or without seizures and spasticity (OMIM:618890, 1/1)
- PUF60 (poly(U) binding splicing factor 60): Intellectual disability-cardiac anomalies-short stature-joint laxity syndrome (ORPHA:508498, occasional); 8q24.3 microdeletion syndrome (ORPHA:508488, occasional); 8q24.3 microdeletion syndrome (OMIM:615583, 2/6)
- RBSN (rabenosyn, RAB effector): congenital myelofibrosis with anemia, neutropenia, developmental delay, and ocular abnormalities (OMIM:620939, 2/2)
- RECQL4 (RecQ like helicase 4): Baller-Gerold syndrome (OMIM:218600, 1/6)
- REL (REL proto-oncogene, NF-kB subunit): 2p15p16.1 microdeletion syndrome (ORPHA:261349, very frequent)
- RERE (arginine-glutamic acid dipeptide repeats): neurodevelopmental disorder with or without anomalies of the brain, eye, or heart (OMIM:616975, 1/1)
- RFX7 (regulatory factor X7): intellectual developmental disorder, autosomal dominant 71, with behavioral abnormalities (OMIM:620330, 1/14)
- RNF113A (ring finger protein 113A): trichothiodystrophy 5, nonphotosensitive (OMIM:300953, 1/2)
- RNF135 (ring finger protein 135): Overgrowth-macrocephaly-facial dysmorphism syndrome (ORPHA:137634, occasional)
- RNU4-2 (RNA, U4 small nuclear 2): neurodevelopmental disorder with hypotonia, brain anomalies, distinctive facies, and absent language (OMIM:620851, 8/37)
- RRAGC (Ras related GTP binding C): Long-Olsen-Distelmaier syndrome (OMIM:620609, 1/3)
- RTTN (rotatin): microcephalic primordial dwarfism due to RTTN deficiency (OMIM:614833, very rare); Microcephalic cortical malformations-short stature due to RTTN deficiency (ORPHA:468631, occasional)
- SCN8A (sodium voltage-gated channel alpha subunit 8): cognitive impairment with or without cerebellar ataxia (OMIM:614306, 1/1)
- SETD2 (SET domain containing 2, histone lysine methyltransferase): Rabin-Pappas syndrome (OMIM:620155, 3/10)
- SIX6 (SIX homeobox 6): anophthalmia/microphthalmia-esophageal atresia syndrome (OMIM:206900)
- SNF8 (SNF8 subunit of ESCRT-II): developmental and epileptic encephalopathy 115 (OMIM:620783, 1/1)
- SON (SON DNA and RNA binding protein): ZTTK syndrome (ORPHA:500150, occasional)
- SOX2 (SRY-box transcription factor 2): anophthalmia/microphthalmia-esophageal atresia syndrome (OMIM:206900); Septo-optic dysplasia spectrum (ORPHA:3157, very frequent)
- SOX3 (SRY-box transcription factor 3): Septo-optic dysplasia spectrum (ORPHA:3157, very frequent)
- SPOP (speckle type BTB/POZ protein): neurodevelopmental disorder with microcephaly and dysmorphic facies (OMIM:618828, 1/2)
- STAG2 (STAG2 cohesin complex component): Holoprosencephaly 13, X-linked (OMIM:301043, 1/12)
- TRIM44 (TRIM family member 44): Isolated aniridia (ORPHA:250923, occasional)
- TUBA1A (tubulin alpha 1a): Congenital fibrosis of extraocular muscles (ORPHA:45358, occasional); Lissencephaly due to TUBA1A mutation (ORPHA:171680, occasional)
- TUBA8 (tubulin alpha 8): Polymicrogyria with optic nerve hypoplasia (ORPHA:250972, very frequent)
- TUBB2B (tubulin beta 2B class IIb): Congenital fibrosis of extraocular muscles (ORPHA:45358, occasional)
- TUBB3 (tubulin beta 3 class III): Congenital fibrosis of extraocular muscles (ORPHA:45358, occasional); Cortical dysgenesis with pontocerebellar hypoplasia due to TUBB3 mutation (ORPHA:300570, occasional)
- WSB2 (WD repeat and SOCS box containing 2): Luo-Agrawal neurodevelopmental syndrome (OMIM:621552, 1/5)
- WT1 (WT1 transcription factor): aniridia 1 (OMIM:106210)
- XPO1 (exportin 1): 2p15p16.1 microdeletion syndrome (ORPHA:261349, very frequent)
- YME1L1 (YME1 like 1 ATPase): optic atrophy 11 (OMIM:617302, 4/4)
- ZFX (zinc finger protein X-linked): intellectual developmental disorder, X-linked, syndromic 37 (OMIM:301118, 1/18)
- ZIC1 (Zic family zinc finger 1): structural brain anomalies with impaired intellectual development and craniosynostosis (OMIM:618736, 1/9)
- ZPR1 (ZPR1 zinc finger): growth restriction, hypoplastic kidneys, alopecia, and distinctive facies (OMIM:619321, 1/4)
- ZSWIM6 (zinc finger SWIM-type containing 6): acromelic frontonasal dysostosis (OMIM:603671, 1/3)

Genes in whose patients this phenotype was looked for and not seen (1):
- SETD2 : autosomal dominant intellectual developmental disorder 70 (OMIM:620157, 0/3)

Further genes annotated to more specific terms (11):
WDR11, CDC42BPB, GPR161, CDON, ROBO1, WNT3, TBX4, MAU2, FAAP100, RSPO2, PTBP1
